Factor: Crtc (CREB-regulated transcription coactivator) (part 1 of 2)
Species: Drosophila melanogaster
Database: GTRD 18.06
Method: at least one ChIP-seq meta-cluster of the factor in the promoter, -1000 to +100 bp from the transcription start site

Bound genes (3482):
Mi-2, RpL11, Dpp10, Sarm, CG3829, FBgn0003328, MTA1-like, mir-990, Ndae1, mnd, grnd, Gpo1, CG42671, Bbd, Inx3, CG12818, jus, sn, Oatp30B, dom, Rbbp5, slp1, tx, SCaMC, FucT6,
lmgB, RfC38, CG33170, lncRNA:CR43492, MED27, Flo2, LanB1, Dmtn, chico, DCTN6-p27, Galphai, CG1910, lncRNA:CR43626, AGBE, gem, Cdc16, KP78a, rno, CG6659, CG8272, CG40006, CG12974, Akap200, lncRNA:CR45595, EDTP,
mys, CG5079, CG11400, Chd64, p120ctn, CG11275, Npc1a, CG42381, Drep2, lncRNA:CR44749, FBgn0259822, Drep1, lncRNA:CR45527, ctrip, CG8152, Tmem214, oc, lolal, wnd, NTPase, lncRNA:CR45530, Nep3, Tango5, RapGAP1, snRNA:U2:34ABb,
asRNA:CR45874, CalpA, VhaSFD, asRNA:CR44512, Exo84, IP3K1, CG17625, CG3862, Noc2, CG12128, Pgm1, Su(z)2, ph-d, CG12814, CG13937, CG14223, asRNA:CR44340, CG31102, CG6040, CG10132, mamo, CG3909, CG32115, Ser, CG10550,
glob1, frj, ckn, lncRNA:CR45681, LBR, CG5953, Sclp, CG8188, Tsp29Fb, tub, CG44286, CG43867, lncRNA:CR44763, CG5116, CG2145, CG2082, CG14024, if, lncRNA:CR44938, CG14968, Gr97a, pyd, Pif1A, Mnt, CG15097,
RpS6, vig2, CG14339, CG7896, vri, CG7692, aos, asRNA:CR44304, CG43295, lncRNA:CR44334, salr, CG11426, D19A, flap, c11.1, fs(1)h, CG1309, CG1299, shot, Srpk79D, Tsp42El, Hr4, toc, mir-9374, lncRNA:CR30055,
Dhc16F, ths, Vrp1, RpL27A, glec, Dlc90F, Ssl1, SMSr, CG7460, CG7381, CG8740, snoRNA:Psi18S-301, CG5815, spz5, eya, CG31886, Eno, bs, tRNA:Tyr-GTA-1-7, CG7789, CG1602, jef, CG6656, asRNA:CR45143, TAF1C-like,
CG11825, lncRNA:CR32582, CG33143, Mgstl, Gug, CG14853, REPTOR-BP, eIF4E1, Arf6, CG7029, blot, CG4467, Slh, COX7C, mfrn, Mpcp2, CG42516, alc, TP53INP, Polr2B, Dop1R1, tank, Golgin97, gfzf, CG3061,
CG13339, CG17600, tor, l(2)k01209, lncRNA:CR45602, GstS1, laza, Zip71B, Rpe, vlc, CG14982, CG5001, mthl15, lncRNA:CR44024, Kdm2, E(bx), CG6126, fra, omd, Optix, tutl, RpLP2, erm, Syn2, Ald1,
lncRNA:CR45407, SCCRO3, Targ1, inv, Lkb1, raskol, CG8372, stops, AGO2, CG43394, SMC1, Pp2A-29B, yellow-b, shop, Vps8, CG8547, Nlg2, blw, lncRNA:CR44587, CG3294, CG8036, nop5, CG31809, Ugt37D1, C15,
FBgn0266526, tRNA:Glu-TTC-1-4, sqz, Cap-H2, side-VI, CG32814, CG31688, CG32452, CG7368, smal, NimC1, inaF-D, Clic, CG6329, Cbp53E, emc, Wdr37, Exn, vsg, Chro, tRNA:Arg-ACG-1-3, CG14253, ph-p, Delta, CG15765,
lncRNA:CR42719, lncRNA:CR45363, Trpm, tRNA:Ser-TGA-1-1, dac, Gpdh1, Cnep1r2, Spn88Eb, CG15390, kar, Nadk1a, inaE, Tsp42Ed, CG46314, capu, CG15107, cpa, GlcT, Trl, lncRNA:CR44868, Drgx, Sc2, tsh, side-III, mor,
CG15199, Gabat, Prps, CG14830, CG31871, beta-Man, CG17726, lncRNA:CR43650, Lamtor3, CG3309, pot, NKAIN, hang, UQCR-11, Cad99C, asRNA:CR43629, side-VIII, Sh, CG30394, mRpL34, Nnf1a, lncRNA:CR46075, AsnRS, dpr15, Dhps,
qkr54B, Fdx2, Fer2LCH, Sym, CG10737, chic, svp, CG11357, brp, Fhos, Glys, Egfr, Cyp6a20, Gycalpha99B, sra, FBgn0264751, lncRNA:CR44621, CG31808, CG2887, E(spl)m3-HLH, lncRNA:CR45265, SIDL, CG17646, Nbr, pdm2,
CG7430, Rh5, lncRNA:CR44760, gb, dap, Fas1, CG42327, hig, solo, CG11317, Drat, Adk3, Gga, CG2269, lncRNA:CR44440, odd, hebe, Act5C, jar, CG10631, gl, fj, CG3277, CG8301, prage,
neur, eIF4G2, Bub1, Dg, Hs6st, CG42240, Shaw, Spc25, lncRNA:CR44814, soti, PolE1, DnaJ-H, Pak3, CG7016, CG10413, atos, asRNA:CR43243, KCNQ, Maf1, Miga, CCT5, CG14990, CngA, Hr3, yip2,
CG3281, Unc-76, Cypl, Ypel, mt:tRNA:Leu-TAG, Fim, psh, tbrd-3, CG34164, CG18262, CG14669, fat-spondin, CG5888, lncRNA:CR44589, CG34353, FBgn0021818, BckdhB, Rap2l, ebi, Rm62, foxo, CG9547, lncRNA:CR45196, dsx, CG12581,
mbl, RpS27, C1GalTA, CG13907, CG2865, Dredd, vas, CG9302, RpS23, Vha26, RpS4, SNF4Agamma, Oatp74D, CG12093, Ubi-p5E, Oct-TyrR, Gadd45, enok, Bulli, CG5989, lncRNA:CR45531, CtsL1, Ptpmeg2, CG13252, CG4630,
CG15098, CG31098, CG9265, orb, Mkp, CG34136, PAN3, RpS19a, CG5853, asRNA:CR45175, mfr, CG7071, sif, nrm, CG11247, snoRNA:Psi28S-2444, CG13639, DopEcR, lncRNA:CR45517, slgA, CG31710, Nepl19, Rsf1, CG9743, Pdcd4,
CG11145, CG11109, Idgf2, SP2353, CG43062, Cys, ReepA, Tango11, GstD1, CG4995, lncRNA:CR45267, CG17928, pod1, fng, CG42663, asRNA:CR44321, CG10512, Fibp, CG33647, Best2, Mco1, CG8892, Galphao, tapas, arm,
Sox14, CG15465, pHCl-1, mal, lncRNA:CR43945, CG12560, abd-A, wun, CG14860, Atg8a, Idgf4, CG1236, asRNA:CR45135, Fili, CG6867, CG11700, RpL29, bdl, Paics, JhI-26, Polr2F, lncRNA:CR44299, CG15529, tRNA:Thr-CGT-1-1, CG3253,
nub, Art2, CG42502, Spn77Ba, mRpS23, lncRNA:CR45183, CG43795, CG4452, CG42331, CG11594, nero, Ctl2, Tusp, RpL39, Best1, CR45716, asRNA:CR43833, CG10527, cry, RhoU, Sans, Echs1, Ten-m, Zip89B, Pop4,
zfh1, mago, Eip75B, CG13875, PGRP-LA, asRNA:CR44386, Lap1, Cdc42, Ptp10D, Sfxn2, CG30099, Nin, RpL18A, Sema2a, pre-mod(mdg4)-O, dbr, CG12099, mir-2496, snoRNA:Me28S-A982a, UQCR-Q, Sp7, CG17108, Aptx, Jwa, LpR1,
CG32687, CG4678, mt:ND1, Ggt-1, Cyp4d20, CG10343, FBgn0036125, Jhbp3, CG14535, CG42307, Etfb, CG32313, CG9084, form3, CG8526, CheB38c, stnB, CG43078, p38b, CG8066, La, Vha68-2, mus312, Cip4, CG2225,
Atg1, kra, RSG7, Lamp1, Liprin-gamma, CG31436, Mst85C, Pax, lncRNA:CR43644, CG18547, lncRNA:CR46204, CG13995, yuri, cnc, lncRNA:CR44831, Fit1, scrib, SamDC, CG5167, CG17059, tal-2A, Hsp70Ab, lncRNA:CR44715, VAChT, Tsp66E,
fabp, Frl, eIF6, HtrA2, nonA, CG7168, SdhC, ttm50, ubl, bero, Pbp49, PIG-G, CR18228, MESR6, IntS11, Coq7, lncRNA:CR45311, elm, CG7985, Drep3, Sfmbt, Lim3, psq, bol, tRNA:Ser-GCT-2-4,
snoRNA:Psi28S-3342, side-V, PolZ1, Dek, lncRNA:CR44754, CG4496, Ddr, Glut4EF, PH4alphaEFB, ENGase, sfl, w, CG43693, Trp1, CG11857, Plod, Rme-8, mRpS10, FBgn0259247, CG32767, snoRNA:Psi18S-525a, l(3)73Ah, Cyt-b5-r, CG31176, aph-1,
Kdm3, Calx, Pdp1, mir-4949, CG15673, Tsp5D, CG3437, lncRNA:CR44023, trem, CG15522, Ets21C, Pten, gish, sr, Rgl, BomS2, mino, CG31122, CG6785, lncRNA:CR43280, CG15312, Tig, loj, sgg, lbl,
FBgn0259704, RNASEK, CG10660, Idgf3, CG32225, RnpS1, mir-9377, RpL3, TAF1B, regucalcin, CG8001, how, sas, Vps36, svr, Kap3, CG1628, CG7966, CG2641, CG11755, Tsp42Ea, Dsp1, hb, tal-AA, NK7.1,
RpL10, ALiX, CG4497, pic, CG5890, shep, asRNA:CR43889, CG4733, puf, jbug, pdgy, CG4374, Spn, CG32206, CG3520, opa, lncRNA:CR45642, Ak1, Dad, mthl14, Ptr, Rdh, CG12301, CG13603, RpL35,
Hipk, Hrd3, CHES-1-like, CG13784, CG31230, cos, EMC5, Sec61beta, CG31673, CRAT, scramb1, upd2, Orct2, Galt, Lim1, CG5758, wcy, nAChRalpha5, CG13654, Df31, snoRNA:Me28S-G3255a, CG10376, btd, Bdp1, XRCC1,
lab, Mtch, CHKov1, miple2, PNPase, CG17834, lncRNA:CR44828, CG4707, ND-AGGG, vih, CG30089, Ddc, CG7884, lncRNA:CR44103, CG6398, CG5674, IA-2, lin-52, Tpi, dos, tRNA:Thr-AGT-1-4, FBgn0265191, deltaCOP, Diap1, smog,
CG10211, pix, Nmdar1, Pdxk, sncRNA:157, MCU, CG5828, Sgs1, mir-9370, CG8419, Adh, Inx2, dl, tRNA:Leu-CAA-2-3, Bx, PpD3, unpg, alpha-Est8, trol, CG6770, Zcchc7, CG6465, pAbp, CG42788, CG5254,
tup, wech, croc, CG10555, CG31626, Vps33B, CG12118, Rap1, ome, asRNA:CR43723, Src42A, alpha-Man-Ia, ec, Ip259, Aplip1, jdp, Sirup, COX5A, Mid1, Sirt2, CG9328, CG10802, be, Hsp70Ba, Ip6k,
Syx4, p38a, Zasp52, CG3719, HPS4, CG9095, step, Lectin-galC1, ATP8B, CG12605, Trim9, CG9062, Octbeta2R, ClpP, tara, jigr1, Klp64D, Aldh7A1, Cad96Ca, daw, akirin, dpr16, Nepl20, CG30159, asRNA:CR45924,
CG2065, CG18135, SH3PX1, 4E-T, lncRNA:CR44713, asRNA:CR44982, LysX, ap, CG15269, Tsp42Ej, Prp8, Pka-C3, Mrp4, CG31743, alphaTub84B, Kmn2, CR43687, Elp6, asRNA:CR43481, ken, peb, FBgn0025683, PyK, Pka-C1, ktub,
fus, CG13085, Treh, asRNA:CR45132, smid, Fkbp14, htk, CG32473, wrd, lncRNA:CR31044, CG10804, CG14855, asRNA:CR45281, CG11970, unc-13, Cyp9f2, mgl, CG45045, Bcat, rost, CG15201, AOX1, Raf, Pdk, Pvf2,
CG6073, ACC, Mvb12, lncRNA:CR32027, CG32176, pds5, eEF5, Uhg1, CG1441, mbc, asRNA:CR45270, emp, Unr, CG42361, Son, CG18659, CG5704, lush, Snoo, hbn, lncRNA:CR45939, Akr1B, CG9667, caz, Tgi,
HipHop, CG31522, Acbp1, Rdh1, CG12744, asRNA:CR46093, CG10939, Lmpt, VhaPPA1-1, lncRNA:CR45557, mir-4955, lncRNA:CR43856, CG13868, wun2, Sumo, CG31220, CG31041, zormin, CG2162, Gclm, CG4629, Mes2, CG8929, whd, lncRNA:CR43459,
CG9760, CaBP1, CG6923, Psf3, Sik3, snoRNA:Psi28S-1153, RpL26, asRNA:CR44375, Usp14, CG31789, CG5916, Gbeta13F, Nadk2, lncRNA:CR44034, Fs, jeb, CG5757, CG2124, rudhira, CG15211, CG16779, FBgn0036660, Mgat2, CG33695, Spn88Ea,
tRNA:Ser-GCT-2-5, Oseg2, Cln7, pasi1, CG16854, CG14275, Usp39, by, l(3)neo38, CG40228, Ca-Ma2d, sbb, Gprk2, CG14762, Trc8, cnn, CG11686, yem, Syx17, Sodh2, GNBP1, Cyp28a5, Cyp4d8, rho, mei-41,
lncRNA:CR33987, CG17724, rols, Cap-G, ems, grsm, Cyp9b2, klu, CG14042, CG5191, CG32264, shi, lncRNA:CR43148, CG1824, Wdr62, M6, Pka-R2, CG32425, ds, prod, tai, atl, snoRNA:185, XNP, CG46309,
CG4049, Orct, H15, Sec16, DnaJ-1, Rok, bowl, CG33229, lncRNA:CR44974, trn, dachs, Ref1, Map60, CG14132, Vps2, grass, Sxl, CG46311, CG13177, para, T48, CG18549, fend, asRNA:CR45008, CG14053,
Sec61gamma, BNIP3, CG9008, CG11147, CG15784, LManII, CG7518, Sod3, gsb, puc, Not1, Naprt, Ype, drpr, CG6847, Use1, beat-IIa, tRNA:Arg-TCG-2-2, UbcE2H, CG12746, Snx27, ATP8A, sax, CG43861, fbl,
GluClalpha, CG33169, CG42748, MEP-1, Tim10, CG18766, toy, chm, CG17493, CG34126, twz, CG30116, CG42837, snoRNA:Psi28S-1175a, en, Mp, orion, FBgn0038341, Nedd4, spir, drl, adp, srp, Klp67A, kat-60L1,
Arc1, CG17321, Piezo, CG12828, CG43658, Nup98-96, lncRNA:CR44714, Nrg, CG12877, Rrp40, simj, smg, Syt1, lncRNA:CR44733, tacc, aop, eRF1, stnA, Wsck, HisCl1, Eip63E, Pp1-87B, CG46320, Wdfy2, Dic1,
l(2)gl, Ptp36E, CG9331, CG3397, CG3257, Syp, CG31674, CG3168, a, mthl10, bys, Ttc19, CrebB, sick, CG33144, sut4, hth, snoRNA:Me18S-C1831, Acsf2, asRNA:CR45341, snoRNA:Me28S-G3081a, Arf1, CG42507, Sk2, hwt,
Lerp, Boot, mlt, Calr, Mur11Da, Septin4, Rel, oaf, me31B, Adk2, CG3407, Cyp9c1, CG10019, nrv1, rin, Atg4b, nej, snoRNA:2R:9445410, CG8043, Tep3, lncRNA:CR45347, CG7220, lncRNA:CR43821, Uba2, RpL31,
RhoGAP18B, GluRIB, kug, CG18622, L2HGDH, CG2519, fred, NiPp1, siz, CG7227, CG8180, RhoGAP93B, CG11899, CG5056, eIF4EHP, Elp5, CG9628, CG46301, CG3376, DPCoAC, KaiR1D, FBgn0004364, foi, CG6282, CG5742,
ohgt, NfI, Dsor1, myo, mrva, CG10646, BaraC, asRNA:CR43425, Pgant9, ex, PI31, RpS28b, wdb, zfh2, aPKC, Faa, per, Strip, dpr13, CG3104, snoRNA:Or-aca2, FBgn0029082, dpr20, CG2811, Ercc1,
snoRNA:Psi18S-920, NT5E-2, FBgn0259979, lncRNA:CR45911, Unc-115a, CG5439, CG3036, Rcd2, tkv, fu, MESK2, Gbs-76A, lncRNA:CR44522, cmpy, CHKov2, Got2, dpr4, CG15743, lncRNA:CR45674, mspo, kdn, CG42342, alpha-Est9, Herp, mAChR-A,
Hr51, CG10570, CG8399, CG9691, snoRNA:2R:9445205, AP-2alpha, LRP1, al, RpL37A, CG11191, PolD1, Rift, slp2, CG9281, CG42488, E5, ATP6AP2, lncRNA:CR46336, MESR4, beat-Vb, CG4968, CG16956, CG7296, Doa, lncRNA:CR45670,
Pde9, Tsp74F, bnl, Agps, CG42496, CG42268, lncRNA:CR46322, rg, Ufd1, GlcAT-S, CG9004, shn, Duox, lncRNA:CR42549, LpR2, CG1074, CG15365, elav, l(3)04053, SPoCk, Samuel, CG46319, RpL34b, Ptx1, FBgn0019643,
CG31121, corto, Mocs1, Cftr, lncRNA:CR44999, side-IV, pyd3, Tep4, Sf3a1, CG6426, DZIP1, Tis11, jvl, lncRNA:CR43837, CG2747, GstT4, CG5835, CG1440, CG15082, luna, Sox21b, tau, Hk, Gli, CG15601,
CenG1A, CheB93b, Tret1-1, CG6231, CG7213, CG1571, Axs, lz, CG6310, CG32813, SK, Kal1, ArgRS-m, 5-HT2A, lncRNA:CR45919, Efa6, CG3638, CycE, CG6195, Nf-YA, jim, Pkn, CG7058, mRpS2, fws,
CG10283, CG2691, Chsy, sff, Phf7, Hexim, CR10102, mir-308, lncRNA:CR43287, lncRNA:CR45269, Pez, Doc2, l(1)G0196, prd1, asRNA:CR45912, pie, Fer3, Rab32, Klp31E, Gapdh2, Slmap, CG32816, gogo, HmgD, jub,
Picot, CG33792, tmod, CG14131, CG17065, Men, Hydr1, asRNA:CR45108, Tom20, lncRNA:CR45669, Nmdar2, cl, lncRNA:CR44895, nsl1, lncRNA:CR46258, Ude, Traf4, CG30419, Sdb, CG11655, lncRNA:CR43654, CG13124, CG42353, Muted, CG14777,
GCC185, Reps, CG7900, Dh44-R2, CG44004, Hnf4, CG9444, SCCRO4, magu, CG2930, Tmtc1, Ktl, asRNA:CR45895, cu, klg, CG7115, Rdl, Fem-1, asRNA:CR45350, asRNA:CR45134, CG4660, Tlk, CG6565, PGAP5, lncRNA:iab8,
CG33120, yin, Eogt, cmet, insc, snRNA:U4:38AB, lncRNA:CR44762, Cyt-c-p, lncRNA:CR43907, CG1463, CG34347, CG17528, dpr6, CG6357, fdl, Cadps, Mob2, lncRNA:CR46006, CG17124, lncRNA:CR45280, asRNA:CR43936, lobo, CG10026, CG9649, skl,
Rbp9, lncRNA:CR46090, otp, EndoGI, CG10433, Epg5, hyd, Rab1, yellow-f2, mei-P26, rdog, Tsp42Ee, CG31313, CG9921, CG13640, INPP5E, nrv2, lncRNA:CR32194, CG34106, CG17328, lncRNA:CR44331, dpr5, Mct1, Polr1E, Eip93F,
CG15011, CG12194, CG13055, Doc3, CG7920, Ance-5, Eip63F-1, numb, CG18428, lncRNA:CR45811, Vha100-2, CG18661, CG1662, CG5644, AstC-R1, Cortactin, Hexo2, mRpL18, Indy, mthl1, Asator, CG43341, boi, lncRNA:CR45609, Dys,
Phs, Cam, CG17549, mew, CG15019, Pex14, miple1, kek6, MED7, CG30289, arr, CG42709, Or88a, Cyp6a17, side-II, mi, CG10863, CG14764, Rab18, snoRNA:Psi28S-1232, Hmgs, Uev1A, CG5611, alpha-Est10, Spn42De,
CG3552, His3.3A, CG42394, PIG-L, edl, oys, Mmp1, CG31326, Slob, CG42337, CG31141, RpS27A, Trx2, dpr10, CycT, CG30105, CG15803, Ns2, mab-21, asRNA:CR45928, eIF3c, GEFmeso, Khc-73, asRNA:CR46263, CG31038,
Fbw5, Pmm2, tRNA:Asp-GTC-1-4, CG3511, CG3009, Sqor, Prx6c, CG9372, ovo, asRNA:CR45163, CadN, mir-4980, CG1806, CG11537, CG46321, lncRNA:CR44727, unc-13-4A, lncRNA:CR43719, Taf4, cav, Tm1, BCL7-like, asRNA:CR43466, rpr, CG15012,
CG1607, Ubqn, bi, CG6006, lncRNA:CR45659, ZnT63C, Diedel, dpr9, Daao1, da, TBC1D23, CG45428, sesB, CG42540, Adar, Top1, Sgt, Ance, HDAC4, Argk1, CG10543, lncRNA:CR44032, E(z), Ttc7, CG31221,
mthl5, CG32085, Gel, CG9360, Dyrk2, vn, mRpS6, CG5455, CG1648, CG14440, FBgn0001981, SAK, pita, Octalpha2R, CG5646, CG9003, Toll-7, asRNA:CR45960, Glo1, aru, Tctp, CG31922, MED8, gol, Src64B,
CG8353, CG46339, HmgZ, tRNA:Ile-TAT-1-2, CG10365, tRNA:Ala-CGC-1-1, asRNA:CR45525, CG46306, CG3703, SmD1, Prosap, chk, Tep2, CG6178, lncRNA:CR44556, CG1142, CG12224, CG15528, spz, CG42613, mir-14, CG33080, SPE, mRpL17, so,
mdy, Cnx14D, CG10602, Prosalpha6, lncRNA:CR43899, Rtnl1, side, CG34398, mRpL37, CG7382, CG9631, CG8738, asRNA:CR45518, CG8586, Rack1, Sam-S, grp, snoRNA:Psi18S-176, tRNA:Ala-CGC-1-3, REPTOR, Dph2, Tango14, Ets98B, Idgf6, asRNA:CR43898,
Herc4, FBgn0050456, B-H2, gce, Atg18a, lncRNA:CR44813, Shawl, CG10508, Esyt2, pnr, CAH1, Hr96, Flo1, RhoGAPp190, lncRNA:CR43431, MsrA, CG8642, Strn-Mlck, Xpc, CG4645, CG34370, Atet, CG2991, CG11367, wde
